TBRG1 (Homo sapiens): relations recorded in curated interaction databases

TBRG1 interacts with ACTR5 (IntAct/BioGRID) [PMID 26496610]; APOD (BioGRID) [PMID 33961781]; CCDC136 (BioGRID) [PMID 25416956]; CDKN2A (HPRD) [PMID 16582619]; DNALI1 (IntAct) [PMID 32814053]; EXOSC8 (BioGRID) [PMID 34133714]; GRTP1 (BioGRID) [PMID 33961781]; H4C1 (BioGRID) [PMID 30804502]; H4C11 (BioGRID) [PMID 30804502]; H4C12 (BioGRID) [PMID 30804502]; H4C13 (BioGRID) [PMID 30804502]; H4C14 (BioGRID) [PMID 30804502]; H4C15 (BioGRID) [PMID 30804502]; H4C16 (BioGRID) [PMID 30804502]; H4C2 (BioGRID) [PMID 30804502]; H4C3 (BioGRID) [PMID 30804502]; H4C4 (BioGRID) [PMID 30804502]; H4C5 (BioGRID) [PMID 30804502]; H4C6 (BioGRID) [PMID 30804502]; H4C8 (BioGRID) [PMID 30804502]; H4C9 (BioGRID) [PMID 30804502]; HNF4A (BIND) [PMID 14988562]; HSPD1 (IntAct/BioGRID) [PMID 30021884]; INO80E (BioGRID) [PMID 25416956]; KLF11 (IntAct) [PMID 32814053].
TBRG1 interacts with MDM2 (BioGRID) [PMID 17110379]; PRC1 (BioGRID) [PMID 31586073]; RALBP1 (BioGRID) [PMID 25416956]; RUNDC3A (BioGRID) [PMID 25416956]; RUVBL2 (BioGRID) [PMID 35271311]; SLC13A1 (BioGRID) [PMID 18407958]; SMYD1 (IntAct/BioGRID) [PMID 32296183]; SNRPB (IntAct/BioGRID) [PMID 30021884]; STAU1 (BioGRID) [PMID 36232890]; UBR3 (BioGRID) [PMID 33961781]; YTHDC1 (IntAct/BioGRID) [PMID 30021884]; ZMYND19 (IntAct/BioGRID) [PMID 32296183, 33961781].